# glucocorticoid-remediable aldosteronism

Organism: Rattus norvegicus
Source: Alliance of Genome Resources disease annotations
Evidence codes: IEA electronic annotation

A primary hyperaldosteronism characterized by variably expressed and severe hypertension, hyperaldosteronism and abnormal adrenal steroid production which improve with exogenous glucocorticoid administration that has material basis in a chimeric gene formed of the CYP11B2 and CYP11B1 genes on chromosome 8q24.3.

Associated genes (3):
- Cyp11b1 (cytochrome P450, family 11, subfamily b, polypeptide 1): implicated via orthology, IEA based on CYP11B1 (Hsa)
- Cyp11b3 (cytochrome P450, family 11, subfamily b, polypeptide 3): implicated via orthology, IEA based on CYP11B1 (Hsa)
- Cyp11b2 (cytochrome P450, family 11, subfamily b, polypeptide 2): implicated via orthology, IEA based on CYP11B1 (Hsa)

Identifier: DOID:14080
Synonyms: ACTH-dependent hyperaldosteronism syndrome; aldosteronism sensitive to dexamethasone; familial hyperaldosteronism type I; FH I; glucocorticoid-suppressible hyperaldosteronism; GRA
Parent terms: is a primary hyperaldosteronism
